Organism: Homo sapiens
Source: MSigDB 2026.2.Hs, GO biological process

Members (6):
- NPR2 (natriuretic peptide receptor 2)
- RBP4 (retinol binding protein 4)
- TIFAB (TIFA inhibitor)
- NIPBL (NIPBL cohesin loading factor)
- DCANP1 (dendritic cell associated nuclear protein 1)
- NEUROG1 (neurogenin 1)

Gene list: GOBP_GENITALIA_MORPHOGENESIS
genitalia morphogenesis
Exact source: GO:0035112
